# presynapse to nucleus signaling pathway

Organism: Homo sapiens
Source: SynGO expert annotations, shown on human orthologs

Genes annotated directly (1):
- CTBP1 (C-terminal binding protein 1): (Cultured neurons, Over-expression, Wide-field fluorescence, Optical physiology) PMID 25652077

Identifier: GO:0099526
Parent terms: under presynaptic signaling pathway
